GO term: acireductone dioxygenase (Ni2+-requiring) activity
Species: Aspergillus nidulans FGSC A4
Database: Gene Ontology annotations
Description: Catalysis of the reaction: 1,2-dihydroxy-5-(methylthio)pent-1-en-3-one + O2 = 3-(methylthio)propanoate + CO + formate.
Identifier: GO:0010308
Parent terms: is a oxidoreductase activity, acting on single donors with incorporation of molecular oxygen, incorporation of two atoms of oxygen
Aspect: molecular function
Evidence codes: IEA electronic annotation

Genes annotated directly (1):
- adi1: enables, IEA
